GO term: histone reader activity
Species: Rattus norvegicus
Database: Gene Ontology annotations
Description: A chromatin adaptor activity that brings together a protein and a specific form of histone, either modified by a post-translational modification, or the unmodified form. Histone readers have roles in many processes, including in centromere function or in modulating the accessibility of cis-regulatory regions to the transcription machinery.
Identifier: GO:0140566
Synonyms: histone reader
Parent terms: is a chromatin-protein adaptor activity
Child terms with annotated genes: ubiquitin-modified histone reader activity (7); histone H3 reader activity (94); histone H4 reader activity (19); unmodified histone reader activity (1); histone H1 reader activity (4)
Aspect: molecular function
Evidence codes: IBA biological aspect of ancestor; IEA electronic annotation; ISO sequence orthology; ISS sequence or structural similarity

Genes annotated directly (7):
- Brd1 (bromodomain containing 1): enables, IBA; IEA; ISO
- Brd3 (bromodomain containing 3): enables, IBA; ISO
- Brd9 (bromodomain containing 9): enables, IBA; IEA; ISO
- Mdc1 (mediator of DNA damage checkpoint 1): enables, ISS; ISO
- Spin1 (spindlin 1): enables, ISS; ISO
- Taf1 (TATA-box binding protein associated factor 1): contributes to, ISO
- Tonsl (tonsoku-like, DNA repair protein): enables, ISS; IEA; ISO

Genes annotated directly: enables, IBA (7):
- Brd2 (bromodomain containing 2)
- Brd7 (bromodomain containing 7)
- Brdt (bromodomain testis associated)
- Brpf1 (bromodomain and PHD finger containing, 1)
- Mllt6 (MLLT6, PHD finger containing)
- Phf14 (PHD finger protein 14)
- Wdr5 (WD repeat domain 5)

Genes annotated directly: enables, ISO (9):
- Msl3 (MSL complex subunit 3)
- Thap7 (THAP domain containing 7)
- Brd4 (bromodomain containing 4)
- Hdgfl2 (HDGF like 2)
- Cbx5 (chromobox 5)
- Mecp2 (methyl CpG binding protein 2)
- Zcwpw1 (zinc finger CW-type and PWWP domain containing 1)
- Tp53bp1 (tumor protein p53 binding protein 1)
- Atad2b (ATPase family, AAA domain containing 2B)

Genes annotated directly: enables, IEA; ISO (5):
Stk38, Phip, Yeats2, Chd1l, Pih1d1

Further genes annotated to more specific terms (100):
Atrx, Baz2a, Cbx1, Cbx2, Cbx3, Cbx4, Cbx7, Cbx8, Ccdc38, Cdyl, Cdyl2, Chd1, Chd5, Chd8, Cxxc1, Dnajc2, Dnmt1, Dpf2, Dppa3, Dppa3l2, Dppa3l4, ENSRNOG00000064787, Fgf2, Fmr1, H1f2,
Hltf, Il6, Ing1, Ing2, Ing3, Ing4, Ing5, Jarid2, Kdm4a, Kmt2e, L3mbtl1, L3mbtl2, LOC120096627, LOC120096971, LOC120097510, LOC120099686, LOC120100784, LOC134481126, LOC134484061, LOC134484320, LOC134484366, LOC134484462, LOC134486228, LOC134486234, LOC134486240,
LOC134486244, LOC134486250, LOC134486264, LOC134486429, Lrwd1, Mbtd1, Mllt3, Morc3, Morc4, Mphosph8, Msh6, Msl3l2, Mtf2, Ncapd3, Ncapg2, Phf1, Phf13, Phf19, Phf2, Phf8, Pou5f1, Pwp1, Pwwp2a, Pygo1, Rag2,
Rnf169, Setdb1, Sgf29, Spin2a, Spin2b, Spin2bl1, Spin4, Ssty1-ps5, Suv39h1, Suv39h2, Suz12, Taf3, Taf7, Tdrd3, Tnf, Tnrc18, Trim24, Ttll12, Uhrf1, Uimc1, Usp15, Yeats4, Zcwpw2, Zmynd11, Zmynd8
